# PMC8041881 F4

Organism: Homo sapiens
Source: Enrichr library PFOCR Pathways 2023
Set type: genes read from a pathway figure of a published paper
Resource: https://pfocr.wikipathways.org/

Genes (9):
MMP13, ELL, NEB, TRADD, IL4, TRAF3, FADD, USP25, LCN2

Study: PMC8041881
